Organism: Homo sapiens
Source: Harmonizome dataset GO Biological Process Annotations 2025
Set type: biological process
Association: gene-biological process associations from curated gene annotations
Measurement: association by literature curation

Genes (7):
FASTKD1 FASTKD4 PDE12 FASTKD2 FASTKD5 FASTK FASTKD3

Gene set: regulation of mitochondrial mRNA stability
Link: http://amigo.geneontology.org/amigo/term/GO:0044528
